Trifolium repens: curated Gene Ontology annotations
Source: UniProt-GOA
Evidence codes: ISS sequence or structural similarity

alcohol dehydrogenase (NAD+) activity (molecular function, GO:0004022)
- ADH1 (Alcohol dehydrogenase 1): enables, ISS

beta-glucosidase activity (molecular function, GO:0008422)
- P26204 (Non-cyanogenic beta-glucosidase): enables, ISS
- LI (Cyanogenic beta-glucosidase): enables, ISS

cytoplasm (cellular component, GO:0005737)
- ADH1: located in, ISS
